autoimmune response
Mus musculus (genes given as human orthologs), Harmonizome dataset MPO Gene-Phenotype Associations

condition in which cells and/or antibodies arise from and are directed against one's own tissues (Mammalian Phenotype Ontology, MP_0001844)

Link: http://www.informatics.jax.org/searches/Phat.cgi?id=MP:0001844
Set type: phenotype
Association: gene-phenotype associations from phenotyping studies of knockout mice
Measurement: association by various assays depending on phenotype

Genes (301):
IL23A, CBLB, THBS1, LEPR, CYSLTR2, BCL2L1, IL2, ALOX5, IL21, C1QA, PDCD1LG2, ACKR4, IFNGR1, WAS, PPARG, CD276, IL1R1, MYD88, NFKBIB, B2M, ACAN, SPP1, AIRE, CCL13, PTGS2,
CCR7, MBP, DEF6, HRH3, BTLA, BCL2L11, TBX21, SWAP70, PLCL2, VDR, DTX1, CRH, CD22, MUC19, ECM1, DUSP10, TLR8, MR1, IRF1, TPSAB1, LGALS9B, NFKBIA, FCMR, NFE2L2, POLB,
GADD45A, HCST, CX3CR1, IFNGR2, CD74, MPZ, RC3H1, BTK, LTB4R2, CD247, DUSP2, SPN, ZC3H12A, CD38, CD19, DUSP1, ITGAX, GHRH, TANK, RASGRP4, CORO1A, CLEC4E, HLA-E, AIF1, TBC1D10C,
IFNG, MAP4K1, E2F1, CD86, CCR2, LGALS1, IL10RA, IL2RB, PGLYRP1, CD1D, IL25, FCER1G, GHR, KSR1, TRAF3IP2, IL1B, CCR6, PLAU, TNFSF13, REL, IL6ST, C4A, C3, LTA, PADI2,
SHCBP1, IL17C, CIITA, UNC93B1, TNIP1, CD28, RO60, CD55, APOE, TNFRSF13B, TNFSF4, PSTPIP2, ASH1L, LAT, LAT2, IL9R, NFKB1, LYN, PRF1, PKN1, INS, IL27, IKZF3, CCR1, TNFSF10,
TLR4, IL13, PTPN6, CLEC4D, ENTPD7, MPO, SOD3, IL17A, CD5, MMP9, SELP, TYROBP, CTSV, NR3C1, PTGS1, HAVCR1, NFKB2, MERTK, GPSM3, PTPRC, NLRP3, STK17B, VWF, TYK2, PIK3CD,
FCGR2A, E2F2, RAG1, VTCN1, CD274, FPR2, F2, ADAM8, GPR132, C1QTNF3, ICA1, STAT4, MIR140, TRIM21, ZAP70, SIT1, JAK1, CD40LG, MT-ND2, FCRLB, PTGER4, LIG4, HLA-DMA, CFP, CXCL10,
ALOX5AP, ARID5A, GPX7, PTPN22, C3AR1, CD44, MAP4K3, SYK, CD79A, EPHB6, NFIL3, FCGR3A, LTB4R, IL6, CXCR2, RFTN1, MAPK3, NGFR, TLR9, IL21R, TREX1, CD69, SOCS3, IL17RC, DNASE1,
FFAR2, CYTL1, ID3, FCGR1A, PTPRN, CD72, FOXP3, ESR1, PLA2G4A, TSC22D3, FASLG, NLRP10, IL23R, TIGIT, SYT7, CSF2, PECAM1, NOD2, PDCD1, RASSF5, ADAMTS5, SIAE, SELL, PLCG2, USP25,
TNFSF15, ZC3H12D, IFNB1, MOG, FCGR2B, CTSB, FYN, CD300LF, RASGRP1, SIRT1, IGHM, CFB, NDST2, CR2, SIGLEC10, CLEC5A, PTPRZ1, SYVN1, SCARA5, TNFRSF1A, IL4, FAS, GADD45B, CDKN1A, GHRHR,
BLNK, SKAP2, LTC4S, KIT, MMP2, MTA2, F2RL1, CTLA4, ICOS, IL17F, PGLYRP2, CD4, LCP2, CCR8, HR, GATA1, IL1RN, APCS, BHLHE40, IL27RA, NINJ1, PIK3CG, MIR210, PDCD4, FBN1,
MPG, SLC5A2, PGAP3, CTSS, BMX, TNFRSF1B, SCARF1, TIMD4, PRKCD, XCL1, MTUS1, IRAK1, TNF, CNTF, IL12RB2, BATF, NOS2, RNF128, CD200, TLR5, PIK3C2A, TUSC2, HLA-DQB1, STAT6, PRKCQ,
TLR7
